GO term: cristae formation
Species: Gallus gallus
Database: Gene Ontology annotations
Description: The assembly of cristae, the inwards folds of the inner mitochondrial membrane.
Identifier: GO:0042407
Parent terms: is a inner mitochondrial membrane organization
Aspect: biological process
Evidence codes: IBA biological aspect of ancestor; IEA electronic annotation

Genes annotated directly (6):
- C19orf70 (chromosome 19 open reading frame 70): involved in, IBA; IEA
- IMMT (inner membrane mitochondrial protein): involved in, IBA; IEA
- APOO (apolipoprotein O): involved in, IEA; IBA
- APOOL (apolipoprotein O like): involved in, IEA; IBA
- CHCHD6 (coiled-coil-helix-coiled-coil-helix domain containing 6): involved in, IBA
- DNAJC11 (DnaJ heat shock protein family (Hsp40) member C11): involved in, IBA; IEA

Genes annotated directly: involved in, IEA (5):
- SAMM50 (SAMM50 sorting and assembly machinery component)
- OPA1 (OPA1, mitochondrial dynamin like GTPase)
- SLC25A46 (solute carrier family 25 member 46)
- LETM1 (leucine zipper and EF-hand containing transmembrane protein 1)
- CHCHD3 (coiled-coil-helix-coiled-coil-helix domain containing 3)
